Organism: Homo sapiens
Source: CellMarker 2.0
Tissue: Brain
Condition: normal

Marker genes (10):
- ADCY8 (adenylate cyclase 8): single-cell sequencing (PMID 27339989)
- BEND4 (BEN domain containing 4): single-cell sequencing (PMID 27339989)
- CLMN (calmin): single-cell sequencing (PMID 27339989)
- COL5A2 (collagen type V alpha 2 chain): single-cell sequencing (PMID 27339989)
- LAMA2 (laminin subunit alpha 2): single-cell sequencing (PMID 27339989)
- OVOL2 (ovo like zinc finger 2): single-cell sequencing (PMID 27339989)
- PAH (phenylalanine hydroxylase): single-cell sequencing (PMID 27339989)
- PCED1B (PC-esterase domain containing 1B): single-cell sequencing (PMID 27339989)
- SYT10 (synaptotagmin 10): single-cell sequencing (PMID 27339989)
- TRHDE (thyrotropin releasing hormone degrading enzyme): single-cell sequencing (PMID 27339989)

Cell type: Lake et al.Science.Ex2, Brain
Cell Ontology: CL:0000540
Papers: Neuronal subtypes and diversity revealed by single-nucleus RNA sequencing of the human brain. Science (New York, N.Y.) 2016 (PMID 27339989)
